Organism: Homo sapiens
Source: Harmonizome dataset GO Biological Process Annotations 2025
Set type: biological process
Association: gene-biological process associations from curated gene annotations
Measurement: association by literature curation

Genes (13):
ADM, ANG, APP, CALCA, CHAMP1, CPAMD8, DEFA4, FAM3A, IL36RN, LTF, NPY, RARRES2, TAC1

Gene set: antifungal humoral response
An immune response against a fungus mediated through a body fluid. An example of this process is the antifungal humoral response in Drosophila melanogaster. (Gene Ontology, GO_0019732)
Link: http://amigo.geneontology.org/amigo/term/GO:0019732
